ERBB2 messenger RNA (HER2 mRNA)
Therapeutic Target Database, clinical trial target

Gene: ERBB2
Synonyms: Tyrosine kinase-type cell surface receptor HER2 (mRNA); Tyrosine kinase receptor ErbB2 (mRNA); Receptor tyrosine-protein kinase erbB-2 (mRNA); Proto-oncogene c-ErbB-2 (mRNA); Proto-oncogene Neu (mRNA); P185erbB2 (mRNA); NGL (mRNA); NEU proto-oncogene (mRNA); NEU (mRNA); Metastatic lymph node gene 19 protein (mRNA); MLN19 (mRNA); MLN 19 (mRNA); HER2/neu (mRNA); HER2 (erbB2/neu) (mRNA); HER-2 (mRNA); Erb2 (mRNA); Epidermal growth factor receptor 2 (mRNA); CD340 (mRNA); C-erbB-2 oncoprotein (mRNA); C-erbB-2 (mRNA)
Class: mRNA target
EC number: EC 2.7.10.1
Function: Essential component of a neuregulin-receptor complex, although neuregulins do not interact with it alone. GP30 is a potential ligand for this receptor. Regulates outgrowth and stabilization of peripheral microtubules (MTs). Upon ERBB2 activation, the MEMO1-RHOA-DIAPH1 signaling pathway elicits the phosphorylation and thus the inhibition of GSK3B at cell membrane. This prevents the phosphorylation of APC and CLASP2, allowing its association with the cell membrane. In turn, membrane-bound APC allows the localization of MACF1 to the cell membrane, which is required for microtubule capture and stabilization. Protein tyrosine kinase that is part of several cell surface receptor complexes, but that apparently needs a coreceptor for ligand binding.

Drugs by highest clinical status
Phase 3: HKI-272 (inhibitor)
Phase 2: BMS-690514 (inhibitor)
Investigative: 4-(Bis(2-chloroethyl)amino)-N-p-tolylbenzamide (inhibitor); ISIS 9002; ISIS 12883; ISIS 12884; 4-(3-phenoxylphenyl)-5-cyano-2H-1,2,3-triazole (inhibitor); PNT-500 (inhibitor); 4-(4-isopropylphenyl)-5-cyano-2H-1,2,3-triazole (inhibitor); ISIS 9005; 4-(4-chlorophenyl)-5-cyano-2H-1,2,3-triazole (inhibitor); ISIS 9003; 4-(4-bromophenyl)-5-cyano-2H-1,2,3-triazole (inhibitor); ISIS 12882; PD-168393 (inhibitor); N-(4-m-Tolylamino-quinazolin-6-yl)-acrylamide (inhibitor); (1-Benzyl-1H-indol-5-yl)-quinazolin-4-yl-amine (inhibitor); AG-213 (inhibitor); 4557W (inhibitor); CL-387785 (inhibitor); HDS-029 (inhibitor); Geldanamycin-estradiol hybrid (inhibitor); PMID24915291C38 (inhibitor); 3-(indole-3-yl)-4-phenyl-1H-pyrrole-2,5-dione (inhibitor); BMS-536924 (inhibitor); 3,4-di-(4-methoxyphenyl)-1H-pyrrole-2,5-dione (inhibitor); 3,4-diphenyl-1H-pyrrole-2,5-dione (inhibitor); 3-(4-methoxyphenyl)-4-phenyl-1H-pyrrole-2,5-dione (inhibitor)
